GO term: MCM complex
Species: Saccharomyces cerevisiae S288C
Database: Gene Ontology annotations
Description: A hexameric protein complex required for the initiation and regulation of DNA replication.
Identifier: GO:0042555
Synonyms: mini-chromosome maintenance complex
Parent terms: is a protein-containing complex
Aspect: cellular component
Evidence codes: IBA biological aspect of ancestor; IDA direct assay; IEA electronic annotation; IPI physical interaction

Genes annotated directly (6):
- MCM2 (MCM DNA helicase complex subunit MCM2): part of, IDA PMID:12480933; IPI PMID:26222030; IEA; IBA
- MCM3 (MCM DNA helicase complex subunit MCM3): part of, IDA PMID:12480933; IPI PMID:26222030; IEA; IBA
- MCM4 (MCM DNA helicase complex subunit MCM4): part of, IDA PMID:12480933; IPI PMID:26222030; IEA; IBA
- MCM5 (MCM DNA helicase complex subunit MCM5): part of, IDA PMID:12480933; IPI PMID:26222030; IEA; IBA
- MCM6 (MCM DNA helicase complex subunit MCM6): part of, IDA PMID:12480933; IPI PMID:26222030; IEA; IBA
- MCM7 (DNA replication licensing factor MCM7): part of, IDA PMID:12480933; IPI PMID:26222030; IEA; IBA
